Gene list: RT-112
Species: Homo sapiens
Database: Enrichr library DepMap CRISPR GeneDependency CellLines 2023
Set type: genes whose CRISPR knockout reduces the fitness of a cancer cell line
Resource: https://depmap.org/

Genes (284):
ACAD9, ADAT3, AKIRIN1, AKR1B15, ALDOC, ALG10, ALX3, ANKHD1, ANKRD49, ARHGDIG, ARHGEF7, ASCC3, ATP5MG, AURKAIP1, AVPR1A, B3GALT6, B3GAT3, BCL2L2, BET1, BIRC2, BMPR1A, BRI3, C10orf88, C17orf58, C1orf122,
CAMLG, CAPRIN1, CARM1, CARS2, CCDC22, CDC25A, CDC42SE1, CDH24, CDK6, CEND1, CEP43, CEP85, CEP97, CEPT1, CHCHD5, CHST8, CIT, CKAP2L, CLDND2, CMC1, CNOT2, CNOT9, COG4, COQ2, COX18,
CTAGE9, CTDNEP1, CWC25, CXXC1, CYC1, DAXX, DCAF8, DDX28, DHX30, DICER1, DLX3, DNAJA1, DNLZ, DOLK, DPY30, DROSHA, DUXA, DYNLT4, E2F1, EDF1, EEF1D, EFR3A, EXT1, EXT2, EXTL3,
FAAP20, FAM186B, FAM25A, FAM50A, FBLIM1, FBXL14, FBXO7, FGFR3, FIS1, FNDC11, FOXO3, FRS2, GLMN, GPATCH1, GPSM3, GRHL2, GRIN3B, GUCA2A, H2AC25, H2AC7, H3-4, HAO2, HAPLN2, HECTD1, HES1,
HNRNPH3, HNRNPUL2, HSD17B10, ID1, IGF1R, INPP5B, INTS10, IRS2, ISYNA1, ITGB7, KATNB1, KCNJ9, KIAA2013, KIF14, KIFBP, KLF5, KMT2D, KRAS, KRTAP10-1, KRTAP10-9, KRTAP21-2, KRTAP4-9, KRTCAP2, LAGE3, LAMTOR1,
LAMTOR4, LCE3A, LCMT2, LENG1, LENG8, LGALS9, LGALS9B, LLPH, LMNA, LRP10, LRRC37A3, LTB4R, LTBP3, MAEA, MAFF, MANSC1, MAP1LC3B, MARCHF5, MBNL1, MEAF6, MED10, METRNL, METTL1, MINDY2, MIOS,
MOG, MRPL14, MRPL17, MRPL24, MRPL46, MRPS35, MT1F, MTRF1L, NAA38, NAF1, NDE1, NDUFA13, NDUFA2, NDUFA5, NDUFB4, NDUFS7, NFE2L3, NFRKB, NFYA, NSMCE1, NSMCE2, NUTM2A, OLFML3, OR10H2, OR4B1,
ORC3, PABIR1, PAGR1, PARS2, PC, PDCL, PIGY, PNKP, POFUT1, POLR3D, PPA2, PPP6C, PRAMEF18, PRCC, PRKRIP1, PSMG1, PSTK, PTAR1, PTBP1, PTCD1, PTDSS1, PYM1, RAB35, RANBP9, RARG,
RASA4, RASL12, RBM10, RBM12, RBSN, RGPD4, RHPN1, RMI2, RMND5A, RNF168, RNF31, RNF40, RP1, RPRD1B, RPUSD4, RRAGC, RRP36, RSRC2, RTTN, RXRA, SAMD4A, SAP130, SCARF1, SETDB1, SH3BP5L,
SHROOM3, SIGLEC11, SLC25A26, SLC25A5, SLC35G3, SLC39A10, SMIM3, SOX10, SP1, SPMIP6, SSBP3, SSR2, SSX5, STRIP1, STX4, SYNCRIP, SZRD1, TADA3, TBC1D28, TEDC1, TEDC2, TFPT, TLE3, TM2D1, TM2D3,
TM7SF2, TMEM165, TMEM41B, TMSB10, TNFSF10, TOR2A, TRAF2, TRIM28, TRNAU1AP, TSC22D2, TSEN34, TTC22, TUBB4B, TXNRD1, TYRO3, UBA5, UBE2H, UBE2S, UFM1, USE1, USP18, VEZT, VMA21, VOPP1, WDR26,
WDR48, XKR8, XRCC2, ZFC3H1, ZFPM1, ZNF236, ZNF593, ZNF638, ZNF689
